Organism: Mus musculus
Source: singleCellBase
Tissue: Skin

Markers, PMID 30464171 (3):
- Plp1 (proteolipid protein (myelin) 1)
- Mbp (myelin basic protein)
- Sox10 (SRY (sex determining region Y)-box 10)

Cell type: Schwann cells, Skin
Papers: Hedgehog stimulates hair follicle neogenesis by creating inductive dermis during murine skin wound healing
